# abnormal adrenal gland development

Organism: Mus musculus
Source: Mouse Genome Informatics, Mammalian Phenotype annotations of single-gene genotypes

aberrant formation or incomplete differentiation of the pair of endocrine glands located above the kidney that are responsible for steroid hormone secretion from the cortex and neurotransmitter (such as epinephrine and norepinephrine) secretion from the medulla

Genes whose perturbation gives this phenotype (3):
- Fgfr2 (fibroblast growth factor receptor 2): Fgfr2<tm3Dsn>/Fgfr2<tm3Dsn> PMID:11180951
- Mrap (melanocortin 2 receptor accessory protein): Mrap<tm1.2Geno>/Mrap<tm1.2Geno> PMID:29879378
- Wt1 (WT1 transcription factor): Wt1<tm1Mlh>/Wt1<tm1Mlh> PMID:18040647

Identifier: MP:0013310
Synonyms: abnoormal suprarenal capsule development; abnormal adrenal body development; abnormal adrenal capsule development; abnormal adrenal development; abnormal suprarenal body development; abnormal suprarenal gland development
Parent terms: is a abnormal adrenal gland morphology; is a abnormal gland development
